Aotus trivirgatus: curated Gene Ontology annotations
Source: UniProt-GOA
Evidence codes: IDA direct assay; ISS sequence or structural similarity

B cell proliferation (biological process, GO:0042100)
- CD40LG (CD40 ligand): involved in, ISS

actin filament polymerization (biological process, GO:0030041)
- ANG (Angiogenin): involved in, ISS

activation of protein kinase B activity (biological process, GO:0032148)
- PPIA (Peptidyl-prolyl cis-trans isomerase A): involved in, ISS

angiogenesis (biological process, GO:0001525)
- ANG: involved in, ISS

apoptotic process (biological process, GO:0006915)
- PPIA: involved in, ISS

cell adhesion molecule production (biological process, GO:0060352)
- PPIA: involved in, ISS

cellular response to oxidative stress (biological process, GO:0034599)
- PPIA: involved in, ISS

cytoplasmic stress granule assembly (biological process, GO:0034063)
- ANG: involved in, ISS

defense response to virus (biological process, GO:0051607)
- RNASE2 (Non-secretory ribonuclease): involved in, IDA in interaction with taxon 208895 PMID:9826755

endothelial cell activation (biological process, GO:0042118)
- PPIA: involved in, ISS

hematopoietic stem cell proliferation (biological process, GO:0071425)
- ANG: involved in, ISS

inflammatory response (biological process, GO:0006954)
- CD40LG: involved in, ISS

keratinocyte differentiation (biological process, GO:0030216)
- Q27944 (Owl monkey involucrin (small allele)): involved in, ISS
- IVL (Involucrin): involved in, ISS

leukocyte chemotaxis (biological process, GO:0030595)
- PPIA: involved in, ISS

negative regulation of activation of membrane attack complex (biological process, GO:0001971)
- CD59 (CD59 glycoprotein): involved in, ISS

negative regulation of apoptotic process (biological process, GO:0043066)
- ANG: involved in, ISS

negative regulation of complement activation (biological process, GO:0045916)
- CD59: involved in, ISS

negative regulation of complement-dependent cytotoxicity (biological process, GO:1903660)
- CD59: involved in, ISS

negative regulation of oxidative stress-induced intrinsic apoptotic signaling pathway (biological process, GO:1902176)
- PPIA: involved in, ISS

negative regulation of protein K48-linked ubiquitination (biological process, GO:0061944)
- PPIA: involved in, ISS

negative regulation of protein kinase activity (biological process, GO:0006469)
- PPIA: involved in, ISS

negative regulation of protein phosphorylation (biological process, GO:0001933)
- PPIA: involved in, ISS

negative regulation of smooth muscle cell proliferation (biological process, GO:0048662)
- ANG: involved in, ISS

negative regulation of stress-activated MAPK cascade (biological process, GO:0032873)
- PPIA: involved in, ISS

negative regulation of translation in response to stress (biological process, GO:0032055)
- ANG: involved in, ISS

neutrophil chemotaxis (biological process, GO:0030593)
- PPIA: involved in, ISS

peptide cross-linking (biological process, GO:0018149)
- Q27944: involved in, ISS
- IVL: involved in, ISS

platelet activation (biological process, GO:0030168)
- PPIA: involved in, ISS
- CD40LG: involved in, ISS

platelet aggregation (biological process, GO:0070527)
- PPIA: involved in, ISS

positive regulation of MAPK cascade (biological process, GO:0043410)
- PPIA: involved in, ISS

positive regulation of T cell proliferation (biological process, GO:0042102)
- CD40LG: involved in, ISS

positive regulation of endothelial cell proliferation (biological process, GO:0001938)
- ANG: involved in, ISS

positive regulation of interleukin-10 production (biological process, GO:0032733)
- CD40LG: involved in, ISS

positive regulation of interleukin-4 production (biological process, GO:0032753)
- CD40LG: involved in, ISS

positive regulation of protein phosphorylation (biological process, GO:0001934)
- PPIA: involved in, ISS

positive regulation of protein secretion (biological process, GO:0050714)
- ANG: involved in, ISS

protein peptidyl-prolyl isomerization (biological process, GO:0000413)
- PPIA: involved in, ISS

rRNA transcription (biological process, GO:0009303)
- ANG: involved in, ISS

regulation of apoptotic signaling pathway (biological process, GO:2001233)
- PPIA: involved in, ISS

regulation of viral genome replication (biological process, GO:0045069)
- PPIA: involved in, ISS

removal of superoxide radicals (biological process, GO:0019430)
- MB (Myoglobin): involved in, ISS

response to UV-B (biological process, GO:0010224)
- Q27944: involved in, ISS
- IVL: involved in, ISS

response to hypoxia (biological process, GO:0001666)
- ANG: involved in, ISS

signaling (biological process, GO:0023052)
- ANG: involved in, ISS

Golgi apparatus (cellular component, GO:0005794)
- PRNP (Major prion protein): located in, ISS

angiogenin-PRI complex (cellular component, GO:0032311)
- ANG: part of, ISS

basement membrane (cellular component, GO:0005604)
- ANG: located in, ISS

cell surface (cellular component, GO:0009986)
- CD40LG: located in, ISS

cornified envelope (cellular component, GO:0001533)
- Q27944: located in, ISS
- IVL: located in, ISS

cytoplasm (cellular component, GO:0005737)
- ANG: is active in, ISS
- PPIA: located in, ISS

cytosol (cellular component, GO:0005829)
- PPIA: located in, ISS

endocytic vesicle (cellular component, GO:0030139)
- ANG: located in, ISS

extracellular region (cellular component, GO:0005576)
- ANG: located in, ISS
- WNT7A (Protein Wnt-7a): located in, ISS
- PPIA: located in, ISS
- RNASE6 (Ribonuclease K6): located in, ISS
- CD59: located in, ISS
- CD40LG: located in, ISS

lysosome (cellular component, GO:0005764)
- RNASE6: located in, ISS

membrane raft (cellular component, GO:0045121)
- PRNP: colocalizes with, ISS

mitochondrial inner membrane (cellular component, GO:0005743)
- MT-CYB (Cytochrome b): located in, ISS
- MT-ND4L (NADH-ubiquinone oxidoreductase chain 4L): located in, ISS

nucleolus (cellular component, GO:0005730)
- ANG: located in, ISS

nucleus (cellular component, GO:0005634)
- ANG: located in, ISS; is active in, ISS
- PPIA: located in, ISS

plasma membrane (cellular component, GO:0005886)
- PLAUR (Urokinase plasminogen activator surface receptor): located in, ISS
- CD59: located in, ISS; is active in, ISS
- PRNP: located in, ISS
- CD40LG: located in, ISS

respiratory chain complex I (cellular component, GO:0045271)
- MT-ND4L: part of, ISS

sarcoplasm (cellular component, GO:0016528)
- MB: located in, ISS

CD40 receptor binding (molecular function, GO:0005174)
- CD40LG: enables, ISS

NADH dehydrogenase (ubiquinone) activity (molecular function, GO:0008137)
- MT-ND4L: enables, ISS

RNA nuclease activity (molecular function, GO:0004540)
- ANG: enables, ISS

actin binding (molecular function, GO:0003779)
- ANG: enables, ISS

copper ion binding (molecular function, GO:0005507)
- ANG: enables, ISS
- PRNP: enables, ISS

heparan sulfate binding (molecular function, GO:1904399)
- PPIA: enables, ISS

heparin binding (molecular function, GO:0008201)
- ANG: enables, ISS

integrin binding (molecular function, GO:0005178)
- PPIA: enables, ISS

nitrite reductase activity (molecular function, GO:0098809)
- MB: enables, ISS

oxygen carrier activity (molecular function, GO:0005344)
- MB: enables, ISS

peptidyl-prolyl cis-trans isomerase activity (molecular function, GO:0003755)
- PPIA: enables, ISS

peroxidase activity (molecular function, GO:0004601)
- MB: enables, ISS

protein homodimerization activity (molecular function, GO:0042803)
- ANG: enables, ISS

protein sequestering activity (molecular function, GO:0140311)
- CD59: enables, ISS

protein serine/threonine kinase activator activity (molecular function, GO:0043539)
- CD40LG: enables, ISS

signaling receptor binding (molecular function, GO:0005102)
- ANG: enables, ISS

tRNA-specific ribonuclease activity (molecular function, GO:0004549)
- ANG: enables, ISS
